Scc2-Scc4 cohesin loading complex
Arabidopsis thaliana, Gene Ontology annotations

A eukaryotically conserved heterodimeric protein complex (comprising adherin and the chromatid cohesion factor MAU2/Scc4/Ssl3) required for the loading of a cohesin, complex onto DNA.

Identifier: GO:0090694
Synonyms: Mis4-Ssl3 cohesin loading complex
Parent terms: is a SMC loading complex
Aspect: cellular component
Evidence codes: IBA biological aspect of ancestor

Genes annotated directly (2):
- AT5G51340 (Tetratricopeptide repeat (TPR)-like superfamily protein): part of, IBA
- EMB2773 (PHD finger family protein): part of, IBA
